Organism: Rattus norvegicus
Source: Alliance of Genome Resources disease annotations
Evidence codes: IEA electronic annotation

Associated genes (38):
- Adgrb1 (adhesion G protein-coupled receptor B1): marker via orthology, IEA based on ADGRB1 (Hsa)
- Akt1 (AKT serine/threonine kinase 1): marker via orthology, IEA based on AKT1 (Hsa)
- Akt2 (AKT serine/threonine kinase 2): marker via orthology, IEA based on AKT2 (Hsa)
- Akt3 (AKT serine/threonine kinase 3): marker via orthology, IEA based on AKT3 (Hsa)
- Anxa1 (annexin A1): marker via orthology, IEA based on ANXA1 (Hsa)
- Atrx (ATRX, chromatin remodeler): marker via orthology, IEA based on ATRX (Hsa)
- Braf (B-Raf proto-oncogene, serine/threonine kinase): implicated via orthology, IEA based on BRAF (Hsa)
- Brd7 (bromodomain containing 7): marker via orthology, IEA based on BRD7 (Hsa)
- Bst2 (bone marrow stromal cell antigen 2): marker via orthology, IEA based on BST2 (Hsa)
- Cadm2 (cell adhesion molecule 2): implicated via orthology, IEA based on CADM2 (Hsa)
- Camk2g (calcium/calmodulin-dependent protein kinase II gamma): marker via orthology, IEA based on CAMK2G (Hsa)
- Ccnd1 (cyclin D1): marker via orthology, IEA based on CCND1 (Hsa)
- Dok2 (docking protein 2): marker via orthology, IEA based on DOK2 (Hsa)
- Fubp1 (far upstream element binding protein 1): marker via orthology, IEA based on FUBP1 (Hsa)
- Gstm1 (glutathione S-transferase mu 1): implicated via orthology, IEA based on GSTM1 (Hsa)
- Gstm2 (glutathione S-transferase mu 2): implicated via orthology, IEA based on GSTM1 (Hsa)
- Gstp1 (glutathione S-transferase pi 1): implicated via orthology, IEA based on GSTP1 (Hsa)
- Hras (HRas proto-oncogene, GTPase): implicated via orthology, IEA based on Hras (Mmu)
- Hrasl1 (HRas proto-oncogene, GTPase like 1): implicated via orthology, IEA based on Hras (Mmu)
- Il16 (interleukin 16): marker via orthology, IEA based on IL16 (Hsa)
- Kras (KRAS proto-oncogene, GTPase): implicated via orthology, IEA based on KRAS (Hsa)
- Map2k3 (mitogen activated protein kinase kinase 3): marker via orthology, IEA based on MAP2K3 (Hsa)
- Mir155hg (Mir155 host gene): marker via orthology, IEA based on MIR155HG (Hsa)
- Mmp1 (matrix metallopeptidase 1): implicated via orthology, IEA based on MMP1 (Hsa)
- Mmp1b (matrix metallopeptidase 1b (interstitial collagenase)): implicated via orthology, IEA based on MMP1 (Hsa)
- Mre11 (MRE11 double strand break repair nuclease): marker via orthology, IEA based on MRE11 (Hsa)
- Nedd8 (NEDD8 ubiquitin like modifier): marker via orthology, IEA based on NEDD8 (Hsa)
- Nf1 (neurofibromin 1): marker via orthology, IEA based on NF1 (Hsa)
- Pcmt1 (protein-L-isoaspartate (D-aspartate) O-methyltransferase 1): marker via orthology, IEA based on PCMT1 (Hsa)
- Slc7a5 (solute carrier family 7 member 5): marker via orthology, IEA based on SLC7A5 (Hsa)
- Tubb1 (tubulin, beta 1 class VI): implicated via orthology, IEA based on TUB2 (Sce)
- Tubb2a (tubulin, beta 2A class IIa): implicated via orthology, IEA based on TUB2 (Sce)
- Tubb2b (tubulin, beta 2B class IIb): implicated via orthology, IEA based on TUB2 (Sce)
- Tubb3 (tubulin, beta 3 class III): implicated via orthology, IEA based on TUB2 (Sce)
- Tubb4a (tubulin, beta 4A class IVa): implicated via orthology, IEA based on TUB2 (Sce)
- Tubb4b (tubulin, beta 4B class IVb): implicated via orthology, IEA based on TUB2 (Sce)
- Tubb5 (tubulin, beta 5 class I): implicated via orthology, IEA based on TUB2 (Sce)
- Tubb6 (tubulin, beta 6 class V): implicated via orthology, IEA based on TUB2 (Sce)

Further genes annotated to more specific terms (142):
Actr3, Adgrl4, Alk, Alkal1, Alkal2, Alox5ap, Apc, Arid1a, Arid1b, Arrb2, Aspm, Bag3, Becn1, Brca2, Cbx6, Cbx7, Cbx8, Cd55, Cdk4, Cdk6, Cdkn2a, Cdkn2b, Chaf1a, Chaf1b, Chi3l1,
Cpe, Cpeb1, Ctnnb1, Ctsb, Ctsh, Ddx3, Ddx3x, Ddx3y, Dmbt1, E2f1, Eef2, Egf, Elp1, Enpp1, Ezh2, Fabp7, Fas, Flt3lg, Fxn, Gas7, Gpr161, Gstt1, Heatr1, Hif1a, Idh1,
Ifnb1, Ifng, Igf1r, Kcnc2, Kdm1b, Kdm4b, Kdm4c, Kdr, Kif1b, L1cam, Lbp, Lin28b, Llgl1, Llgl2, Lrrc32, Ltk, Lztr1, Map1lc3a, Map2k2, Mapk1, Mdm2, Mgmt, Mir139, Mir182, Mir21,
Mir31, Mir542, Mmp2, Mmp7, Mmp9, Mtfp1, Mtr, Mycn, Mycs, Ncam1, Ndrg4, Nfkbia, Nkain2, Nme1, Nodal, Nras, Nsd1, Ntrk1, Pdgfb, Pdgfra, Pdgfrb, Pdpn, Pecam1, Pgf, Phox2b,
Pik3cb, Pik3cd, Pik3r1, Pole, Pramef12, Pramex1, Ptch1, Ptch2, Ptgs1, Ptgs2, Ptn, Ptprb, Rb1, Rpl35a, Rpl35a-ps6, Rpl35a-ps8, Rpl35al3, Rpl35al5, Rpl35al6, Rpl35al7, Rpl35al8, Rpl5, Rtel1, Scnn1a, Serpinf1,
Serping1, Smo, Sncg, Snrpe, Snrpel1, Snrpepl2, Stat3, Stat5a, Sufu, Tnc, Tp53, Tp73, Tsc2, Usp22, Usp27x, Usp51, Xrcc1

Disease: malignant astrocytoma
A malignant glioma that is has material basis in astrocyte cells, a type of star-shaped glial cell, located in the brain and spinal cord.
Identifier: DOID:3069
Synonyms: astrocytic glioma; astrocytic gliomas; astrocytic tumor; astrocytoma; astrocytoma, no ICD-O subtype; astrocytomas
Parent terms: is a high grade glioma; is a cerebrum cancer
Child terms with annotated genes: melanoma and neural system tumor syndrome (2); glioblastoma (91); anaplastic astrocytoma (2); childhood astrocytic tumor (1); pilocytic astrocytoma (1); fibrillary astrocytoma (1); astroblastoma (70)
